Organism: Homo sapiens
Source: GenCC gene-disease validity submissions

Genes (1):
- TMX2 (thioredoxin related transmembrane protein 2): moderate (autosomal recessive, Ambry Genetics); strong (autosomal recessive, Labcorp Genetics (formerly Invitae)) PMID:31586943 PMID:31735293; strong (autosomal recessive, G2P) PMID:31735293

Disease: neurodevelopmental disorder with microcephaly, cortical malformations, and spasticity
Identifier: MONDO:0032887
